# LINC01019

Organism: Homo sapiens
Source: Enrichr library lncHUB lncRNA Co-Expression
Set type: genes whose expression correlates most with the named gene across public RNA-seq samples
Resource: https://amp.pharm.mssm.edu/lnchub/

Genes (100):
ACSL3, ADAD1, AKR1C8, APOH, BEND4, COQ6, COX7B2, CSAG1, CSAG2, CSAG3, CT47A1, CT47A10, CT47A11, CT47A12, CT47A2, CT47A3, CT47A4, CT47A5, CT47A6, CT47A7, CT47A8, CT47A9, CT47B1, CT55, CTAG2,
CUX2, DCAF4L2, DCAF8L2, DCXR, DDX53, ERG, FOLH1, GAGE1, GAGE12C, GAGE12D, GAGE12E, GAGE12F, GAGE12G, GAGE12H, GAGE12J, GAGE13, GAGE2E, GJB1, GTSF1, HOXB13, HRG, KCNG3, KCNN2, MAGEA12, MAGEA3,
MAGEA6, MAGEC1, MAGEC2, MS4A13, MTREX, NAA11, NUDT9, OR51E2, PAGE2, PAGE2B, PAGE5, PCYT2, PLA2G7, PLPP1, PPP4R3C, PRAC1, RAB3B, RFPL4B, RHOXF2B, SHH, SLC43A1, SOHLH2, SPATA31A6, SPATA31D1, SPMIP9,
SSX1, SSX2, SSX2B, SSX3, SSX7, TDRD6, TGIF2LX, TPTE, TSPY1, TSPY10, TSPY2, TSPY3, TSPY4, TSPY8, TSPY9, TSPYL6, TUBA3C, VCX, VCX2, VCX3A, VCX3B, XAGE1A, XAGE1B, XAGE5, ZNF595
